Organism: Mus musculus
Source: Alliance of Genome Resources disease annotations
Evidence codes: IEA electronic annotation

Associated genes (1):
- Fgfr1 (fibroblast growth factor receptor 1): implicated via orthology, IEA based on FGFR1 (Hsa)

Disease: hypogonadotropic hypogonadism 2 with or without anosmia
A hypogonadotropic hypogonadism that has material basis in heterozygous mutation in the FGFR1 gene on chromosome 8p11, sometimes in association with mutation in other genes.
Identifier: DOID:0090083
Synonyms: HH2; KAL2; Kallmann syndrome 2
Parent terms: is a autosomal dominant disease; is a hypogonadotropic hypogonadism; is a Kallmann syndrome
